Gene list: Dimenhydrinate
Species: Homo sapiens
Database: Harmonizome dataset CTD Gene-Chemical Interactions
Description: The diphenhydramine salt of 8-chlorotheophylline. Its effects are similar to those of diphenhydramine, but it is less potent. It was thought that by combining the antiemetic effects of diphenhydramine with the mild stimulant effects of 8-chlorotheophyline, the extreme drowsiness induced by the former would be mitigated. However, the sedation caused by diphenhydramine is considerably stronger than the stimulation caused by 8-chlorotheophylline. Dimenhydrinate is used mainly as an antiemetic in the prevention and treatment of motion sickness. (Chemical Entities of Biological Interest Ontology, CHEBI_4604)
Link: http://ctdbase.org/detail.go?type=chem&acc=D004111
Set type: chemical
Association: gene-chemical associations by manual literature curation
Measurement: association by literature curation

Genes (2):
BCHE, SLC22A2
